# cholinergic neurons rnaseq

Organism: Homo sapiens
Source: Enrichr library Enrichr Users Contributed Lists 2020
Set type: gene lists contributed by users
Resource: https://maayanlab.cloud/Enrichr

Genes (134):
NKD2 TMBIM1 ASCC2 LY75-CD302 MYO9B TH NFIB SLC16A3 RAD9A PDE8A PLEKHH1 CRABP1 RECQL5 DLK2 LRFN2 PTPRB AHNAK2 ESR1 ANLN MYRF NTSR1 MIIP IFI27L2 ZCCHC24 SPRED3
FAH GPX3 ETV1 RXFP1 PCDH15 NRP1 OLIG2 ETNK2 UNC5D NEAT1 STAC RHOC KLF3 PHLDB1 EVI2A SYNJ2 PEG10 GFRA1 ZBTB16 FLT1 SLC6A11 SLC67A2 CDYL LYPD6 BAIAP3
ZAP70 IFI27L1 GABRQ LY75 COL11A1 FLNA ADARB2 GJC3 SFRP1 SH3RF3 ZCCHC3 SEMA5A CXCL12 DNM2 CPSF4 NRP2 TUNAR FSTL5 RAB31 CNTN5 GREM1 NPTX1 B4GALT1 CCDC88B CPNE2
RNPEPL1 PPP1R14A OPN3 TTYH2 STARD9 SLIT2 CARHSP1 NNAT SEMA3D IL33 BRINP3 CLMN IL1RAP GPR37 MAPK11 PKDCC NDRG1 CSGALNACT1 WASF2 TRHDE EPAS1 TNS1 SLC6A7 IFI27 ABHD14B
FZD1 VGLL4 DPP10 ADCY8 LPCAT3 AMOTL2 OLIG1 NGFR FTX ZFP57 ESYT3 AGT NGB LYPD6B MAML2 KCNJ10 ERCC2 GPR3 TPCN1 GBX1 TRPM4 ZBTB40 COL4A2 RN7SK FAM107B
KCNH1 GJB1 MARCKSL1 KCNC4 TMEM278 S100A11 FBXL12 E4F1 FCHSD1
